Organism: Mus musculus
Source: Gene Ontology annotations
Aspect: biological process
Evidence codes: IDA direct assay; IEA electronic annotation; IMP mutant phenotype; ISO sequence orthology; ISS sequence or structural similarity

Genes annotated directly (6):
- Dlg4 (discs large MAGUK scaffold protein 4): involved in, ISS; ISO
- Gm527 (predicted gene 527): acts upstream of or within positive effect, IMP (occurs in dentate gyrus) PMID:37248637
- Mef2c (myocyte enhancer factor 2C): acts upstream of negative effect, IMP (occurs in dentate gyrus of hippocampal formation) PMID:18599438
- Nlgn1 (neuroligin 1): involved in, IDA PMID:17582332; ISO
- Nrxn1 (neurexin I): acts upstream of, IDA PMID:19098102
- Rasd1 (RAS, dexamethasone-induced 1): involved in, ISO; IEA

GO term: NMDA selective glutamate receptor signaling pathway
The series of molecular signals initiated by glutamate binding to an NMDA-selective glutamate receptor on the surface of the target cell, followed by the movement of ions through a channel in the receptor complex, and ending with the regulation of a downstream cellular process, e.g. transcription.
Identifier: GO:0098989
Parent terms: is a ionotropic glutamate receptor signaling pathway
